Organism: Sus scrofa
Source: Gene Ontology annotations
Aspect: cellular component
Evidence codes: IBA biological aspect of ancestor; IEA electronic annotation; ISS sequence or structural similarity

Genes annotated directly (5):
- APOO (apolipoprotein O): part of, IEA; IBA
- APOOL (apolipoprotein O like): part of, IEA; IBA
- CHCHD3 (coiled-coil-helix-coiled-coil-helix domain containing 3): part of, IEA; IBA
- IMMT (inner membrane mitochondrial protein): part of, IBA; IEA
- MICOS13 (mitochondrial contact site and cristae organizing system subunit 13): part of, ISS; IBA; IEA

Genes annotated directly: part of, IEA (4):
- A0A287AK69
- CHCHD10 (coiled-coil-helix-coiled-coil-helix domain containing 10)
- CHCHD6 (coiled-coil-helix-coiled-coil-helix domain containing 6)
- MICOS10 (mitochondrial contact site and cristae organizing system subunit 10)

GO term: MICOS complex
Mitochondrial inner membrane complex involved in maintenance of crista junctions, inner membrane architecture, and formation of contact sites to the outer membrane. In Saccharomyces cerevisiae the complex has six subunits: MIC10, MIC12, MIC19, MIC26, MIC27, and MIC60.
Identifier: GO:0061617
Synonyms: Fcj1 complex; MINOS complex; mitochondrial contact site and cristae organizing system; MitOS complex
Parent terms: is a inner mitochondrial membrane protein complex
